embryonic/larval pylorus
Drosophila melanogaster, Alliance of Genome Resources curated wild-type expression

Anterior component of the larval hindgut. This region has a thick cuticular layer and well-developed sphincter muscles.

Identifier: FBbt:00047159
Parent terms: is a pylorus; part of embryonic/larval hindgut

Genes expressed here (1):
- byn (brachyenteron): (third instar larval stage, in situ reporter) PMID:33213520
